Compound: Antiemetics And Antinauseants
Species: Homo sapiens
Database: DGIdb

Targets (5):
- HTR3A (5-hydroxytryptamine receptor 3A): PharmGKB
- HTR3B (5-hydroxytryptamine receptor 3B): PharmGKB
- SDK1 (sidekick cell adhesion molecule 1): PharmGKB
- SLC22A1 (solute carrier family 22 member 1): PharmGKB
- SLC6A3 (solute carrier family 6 member 3): PharmGKB
